Transcription factor: MYC (MYC proto-oncogene, bHLH transcription factor) (part 1 of 5)
Species: Homo sapiens
Database: TFLink, small- and large-scale evidence

Targets (17705):
CACNB1, POPDC1, AKAP3, PLXNA3, CDK5R2, GPR152, FKTN, GLYATL1, LOX, UFM1, PRR5-ARHGAP8, KRTAP2-2, SPNS3, NUCB1, SYK, SLC12A1, THOC6, TTC7B, AMH, LIME1, MARK3, WIZ, VASH1, LYST, ACLY,
ACSF2, LPAR3, GZMK, HADHB, AMPD2, ZNF660, C3orf49, ATPAF2, TNFRSF11A, GLRA2, CCR7, KIF13B, HELZ2, TOX4, VMP1, NETO1, ZNF385A, PDP1, PRRG3, GRK1, NUP188, SCML2, CYP27B1, DDX56, LYPD5,
PDXK, CCZ1B, CEACAM1, MAP9, CTRC, CRYBA1, CASKIN2, ZDHHC23, RABAC1, CACNG3, GFOD2, CLCN4, USP25, INAFM1, PLRG1, GON7, FBXO24, NIM1K, MTX2, CD200R1L, PPP1R3C, MYEF2, LRIG2, VWA5B1, ABRAXAS2,
ALS2CL, SULT2A1, PPP1R12B, HCFC1R1, IL2RA, HHIPL1, PRKCB, SMIM26, SEPHS2, DDX60, CPEB1, STAMBPL1, GCN1, OR51D1, CDK5, ASB3, HOMER1, TM9SF1, DAZAP2, ORC2, SSUH2, ADGRA2, BOC, ABCD2, REEP4,
MAML1, IGHV1-24, TMX4, PCDHGA6, RRBP1, ATRNL1, DUSP21, FST, TNPO2, UQCRC2, TFEC, C3AR1, ZFAT, CD302, CCNJ, PTPRN2, RAD23A, OGA, SLC15A4, CAMP, IL13, RPL41, FJX1, RNASEH2C, CGB7,
GLCE, GTF3C4, CCDC28A-AS1, ZNFX1, ZFAND6, ADM5, BDNF, RPLP1, STK3, GLB1L3, RPS4Y1, TMEM217, ZNF543, VRTN, TEFM, GAS2, UPP1, RIIAD1, ZNF823, RASL10B, MRPL10, IFIT5, SLC17A8, THY1, SRGAP2C,
ITPKA, TMPRSS9, GMNN, SLITRK4, DYNC1H1, SLAMF7, CCSER2, B4GALT5, FBXW11, RPS6KB1, CFAP97D2, MRPL43, KPNA5, AKAP13, PIEZO2, SPEF1, SH3BGR, FLNC, TMSB4Y, MMP9, HEMK2, IL4, ST7, PRKCD, FNDC7,
TRAV8-4, NADK2, ZNF792, CYP19A1, SRGAP2, RASGEF1B, TRIM40, LRP10, GPKOW, F13B, HBS1L, SLC13A1, PTGER2, CCDC57, MAPT, KCNB1, COX6A1, AP4B1, BNC2, POPDC3, NAPA, CEP250, ADCY4, ACTR3C, TEX10,
CH25H, PLCB1, ZAR1L, AVEN, NDST4, AGO1, GPRIN2, DCAF12, MMADHC, RNF167, FAF1, CYP7B1, DCX, ANKRD2, PSMD7, GRTP1, NR1I2, PIK3R4, TIGIT, MEX3C, RINL, KLF16, CTRB2, CLEC19A, PRR5,
SCYL3, TBPL2, URM1, ANO8, CACTIN, TBX1, CAMTA2, PRR29, CXCL5, ANXA2R, GALNTL6, TP53, ATXN10, TTYH2, H2AJ, CARINH, NXPH4, KRTAP2-4, ARIH2, PGBD3, STAM, HYOU1, KLF3, DDX10, RNF14,
SFTA2, C1orf232, TASOR2, DGKD, THADA, USP13, KCTD8, SLC36A3, PFDN5, CDH5, CILK1, PCDHB3, AGPAT5, ST3GAL1, RNF180, RBM43, ST18, CCT8, ATG4B, GLI1, SYNJ2BP-COX16, RARS2, OSBPL3, DCAF15, FGF11,
AMIGO2, TCTN2, SLC25A10, PSMD5, MT-ND1, CHRNA9, MIER1, ATP1A2, SPART, KASH5, SRGAP1, ABCB6, GOLM2, MRPL39, DDX18, CMKLR2, RBM46, CNN1, MYO3A, FGF20, USP48, MRGPRE, C10orf120, TMEM248, KNSTRN,
NTHL1, UTRN, SERPINH1, FARSB, JAKMIP1, PRSS54, ZIK1, EHMT1, SLC44A2, TNFRSF4, EYS, MED25, LAS1L, RNASEH2A, AMBP, RAB4B, ADAM12, FRAT2, ZNF37A, IGHV3-49, NOL11, HOXD9, LOC645967, PNISR, PLPPR4,
PSMB10, ARHGEF2, ATG10, CBFB, CPXM1, CSNK1A1, TTLL7, FAM240A, SESN3, MED12L, RILP, TIGD3, HNF1A, MSL3, ATAD2B, ALDH3B2, ARID5B, EMC7, CA14, TM2D3, SDK1, ZNF225, GPC2, TRBV6-2, MYOCD,
AQP4, TFDP1, TMEM121B, TIGD7, IMMT, ARMC2, H1-5, ZNF548, PMS2, LAMB1, TAF5L, HYDIN, CCDC142, ADRA2A, RGN, APOBEC4, PSMA3, GIMAP1-GIMAP5, OTOA, SREBF2, CLEC4D, FAM131C, BATF2, IPO13, SULT1A1,
LHFPL3, ZNF790, NUDT11, IGSF9B, CPZ, ZDHHC7, MAEA, MYL3, DDAH2, NAP1L4, TYMS, POMC, TESK2, RBM7, WDR53, FBXW5, SMOC1, POLR2J2, GSTA1, MFSD2B, RAP1GAP2, ZNF329, CCDC3, MGAT2, STXBP3,
ALKBH7, ZNF678, CLEC16A, ELP5, RPL7, DESI2, HRK, CASQ1, DZIP3, SNRNP25, TMEM260, ZNF444, EIF4G1, CAV2, SLC2A9, TADA3, CYS1, P2RX4, DHRS7C, TDRD1, SCN3A, ZNF436, PRPF31, C18orf63, RBIS,
CBLB, CCDC77, GPX2, GALNT17, GDE1, SMG9, GPBAR1, IFT57, SNRNP35, NDUFS1, GNG11, CABLES2, EHBP1L1, SLC44A4, FAM241A, GPR4, NECAP1, GCNA, GIMAP8, MPP2, GNAI2, TMEM33, CCDC63, OR13G1, NCKAP1,
ACTR5, C22orf39, SIN3A, ARID3C, ZNF704, CHPF2, RBM28, HUNK, NDUFA3, RPSA, KAT7, ZNF221, INSM2, USP27X, DORIP1, LIFR, LSM11, MANSC1, NEK4, ABCA7, ZMYM5, ATP8B3, TRNAU1AP, ARID3B, CCNO,
TMC1, TMEM35B, RNF7, PDZD2, SLC6A13, NAT10, MLH1, UQCRH, ZNF703, REN, LGALS9, MGST1, TRIM38, CYP4F2, TNFRSF18, RUNX1T1, MGAM2, MYOT, PDE6D, LAMP1, ZNF90, TTLL5, SBF1, MEF2B, ZDBF2,
OR51S1, MGAT5, PTGDR2, PAXX, ATP11B, SMIM7, NUP85, SPRR5, ZNF224, TNP2, PKP1, RASIP1, SRSF9, S100A14, ATP13A5, PEX1, IRF5, PHLDB1, MARS2, GPX5, ZNF321P, CIZ1, XPC, GDPD3, NR2C2AP,
RELCH, KRT40, SMAD1, NLGN4X, ATP6AP2, PDPR, ALDOA, SMARCAD1, GPLD1, MIXL1, MAD2L1BP, PIK3R3, RHBDL2, LTB4R, NAP1L5, PIGT, PPP1R1C, OTOP1, NNAT, RNH1, P4HA2, SMIM14, RASD2, ITGAM, RHAG,
SACK1D, CALM2, SLITRK3, APEX1, ALKBH5, FLRT1, ZNF121, CYP4F3, YIPF4, CPNE6, MIPEP, LMBR1L, WBP1, DCPH1, FAM3A, LAMA2, ZNF683, DNAAF19, SPMIP3, MRPL28, USP22, TMEM230, VSTM2B, MFAP4, CCDC73,
NALF1, SFPQ, NIPA1, RPL23A, SCAPER, PPFIBP2, AFG1L, ZC3HAV1L, CDC37, RETREG1, ACAA1, PRTFDC1, DISP1, OR2L13, TCAF2, SMCO2, SMARCC2, NKX2-3, PABPC1L, IL7R, CCDC86, NUSAP1, RIT1, MS4A4A, NIPSNAP3B,
SUN5, PAOX, RAC1, PDS5A, NDUFAF3, CABP1, ZNF260, RPS27L, CYC1, SNX21, HOXA7, HMMR, LRTM3, GPR161, DIP2A, INTS15, BET1L, GK3, N4BP2L2, MRPL53, KRTAP10-3, JMJD6, CD8B2, MRPS31, PTCRA,
ZNF773, SPATA17, SPEM1, ALG9, NKIRAS1, TBC1D12, CHRD, TRAPPC10, APPL2, C19orf25, WDFY3, FAM20C, SUPT5H, TAC3, MATN3, RNF121, FBXO45, PEX14, GLI3, PABPC4L, PRKAR1A, KCNG1, KTN1, TSPAN5, ADIPOR2,
CNPY1, WNT5A, CARD10, ESX1, CEP170, FCRLB, NSRP1, SHISAL2A, CERK, MARCHF4, CMC4, ADORA3, ULBP1, NLE1, ZBBX, RAD23B, DUOX2, OR1N2, ASPA, TSG101, ASCC1, BCOR, PLEKHG3, SLC51B, SCMH1,
CES5A, F13A1, TRGV2, AKIP1, ZNF417, LCE1E, AKAP5, NKAIN4, KLF10, IGHV4-34, ZYG11B, TWIST1, PIGN, WNT5B, TBP, NOTCH1, ERI3, EPB41, CBX1, CITED4, FH, RACK1, BUD31, ACAT2, A4GALT,
INTS10, RARA, IL17RB, HJURP, RGS19, AP3M1, KRTAP10-9, CELF3, SMC3, FAIM, CCDC61, ARHGAP4, TIMMDC1, RPS28, GRIK2, MTO1, ARHGEF33, RAB39B, SLN, MRPL42, PLXNB3, VSX1, ORMDL2, DGCR6, CFAP97D1,
EPHA3, DDX3Y, PIK3R5, RTEL1, BAP18, EFCC1, KLHL10, DNAJC6, GNRHR, BACE1, CLEC10A, LY86, PIM2, CDV3, PRSS38, MACROH2A1, OXCT2, RIN3, TMEM134, CHM, HES3, MAGEC2, AIFM3, VPS33B, LIPH,
GMIP, FBXO16, MIR9-1HG, ENTREP2, SDC1, PLAAT1, PSD, MORN5, CD248, MC1R, CRYGS, LMO1, BAG4, BBS10, FOXI1, SLC26A8, AMPD1, MAP3K15, TDRP, TRAPPC13, STX1B, SFSWAP, AKR1A1, ABHD4, OR4S1,
CFLAR, OSBPL11, SLC35B3, OR9G1, UTP20, DARS1, ZBTB14, SCGB2B2, ACP6, BTNL8, ABHD17A, PON2, TRAV25, GMPS, ATP5PO, PBLD, MORN3, LSM12, ARRB1, NDUFAF8, CD80, HSPH1, FRRS1L, STKLD1, PHF3,
CNST, GDF9, SLC7A1, CALCOCO2, SPINK2, CNTNAP5, WDR1, HYCC2, MFSD6L, MFGE8, NPTXR, BBS7, LOC730098, ASPHD1, FOXO4, KCNN4, GNB4, SAFB, ZMAT3, ABCB4, NUP43, ABCF1, CA10, NAT16, ARHGAP36,
ELP6, LTK, RASGRF1, RNF112, RAB11FIP5, TSPO, PSMC2, DOP1A, EFTUD2, NEDD8-MDP1, SLC24A1, SRL, PPP6C, MGARP, SIRT1, ANKRD17, LYPLA2, FAAP100, COX6B2, CIMIP2B, ASTN2, OST4, PACSIN3, ECT2, MRPL33,
TUBA8, S100A16, RPEL1, LEMD3, ADCY1, TUT7, SV2A, LCMT2, DCDC2, OSTM1, SLC39A14, CPS1, LRRD1, TPK1, NTM, GNG13, EPHA10, SEMA4A, BMPR1A, BBOX1, TGFB2, TSLIG3B, SERPINB9, RBMXL1, CIAO1,
TXN2, GPIHBP1, BAIAP3, PCBP2, LY6H, PIK3C2B, CCND1, PDZK1, UGT8, NCBP3, MS4A6A, NEIL2, FEZF2, VCF1, KIF5B, UBA6, PIEZO1, TKT, PKD1L1, NLRP3, KRT76, ZNF575, OCC1, GAA, PIK3C2A,
BAZ2B, RPIA, ZNF766, GJD2, KBTBD11, ADAP1, TNFRSF14, VWF, MARCHF9, IGHV1-46, MAGT1, FBXL13, TRANK1, CYYR1, GPR15LG, SARS2, MT1G, CCNP, RBBP7, RAB2A, P2RX2, CEP78, MAP7D1, CXCL10, LINC03040,
DRC3, BCAS3, PPP2R2A, CDC16, METTL15, LOXL4, GTF3C3, HAGHL, NR2F1, ZMYND8, SUOX, UNC93A, MAP3K4, HAS1, PRIMPOL, HOOK1, CHD4, EMD, PHF21B, GNB2, TRAV8-2, AMOTL1, USF1, EXOC1, ZNF441,
UBLCP1, AP3M2, RTP4, TUBD1, NPNT, GALNT5, ZNF549, CNIH4, MAU2, MYO1A, ZNF706, SPOP, NFE2, PDIA6, JCHAIN, XAF1, HMGCLL1, TNFRSF12A, NCCRP1, RAB11FIP3, CROT, IFFO1, USP42, KIF21B, STAP2,
COG5, TMEM242, ZNF559, ZNF511-PRAP1, SLC1A4, ATP10D, CD1B, ATP9A, ZDHHC22, TLR1, TNFRSF1B, IDH3G, RBM47, CEACAM21, KLHL17, PGGHG, ZBTB26, MPHOSPH9, LATS1, SAMD4A, DHRS2, RNF111, DDIT4, MARF1, NXPH1,
EDAR, GSTT4, TALDO1, C3orf85, DNAAF1, LRRC61, SNAI3, RPS6, GMFB, ADGRG6, PHF10, PCBP1, FGFBP1, RWDD1, SGSM3, ZNF25, SNRPD2, DEFB132, PCDHGB3, PSMA7, OR2AE1, ZNF443, DIXDC1, TGFBRAP1, CLVS2,
BZW1, AGTRAP, A4GNT, ERICH1, SPINK14, MPHOSPH8, PRND, CTDSP1, PTGER1, LSS, UPF3A, BMPER, UGT2B15, FYRD1, GSC, SRRM3, CXCL12, FAM228A, OSTF1, RNF213, CPA1, NDUFA11, PSRC1, RANBP1, PLEKHB1,
TRIB2, YY1, SPATS2L, CACFD1, TINAGL1, SLC2A3, SYMPK, ZBTB33, TACC3, VGF, CERS3, TERF1, CBX5, UCN, SORBS3, NRTN, ZNF517, SMAD5, CD3G, DTNBP1, ATP4A, IFNA5, CD84, SAMD8, ENDOG,
ZNF516, CASP3, RSPH4A, MAP3K9, RSRC2, C1orf52, CACNA1H, NPAT, ADAMTS14, PLCE1, WWC3, ZNF784, CUL9, RNLS, NFKBIZ, TTC9, ERICH4, AZU1, QSER1, SFTPA2, NID2, IL2, OAZ3, RFC5, HBE1,
MTMR8, KCNE1, CLDN19, KLHL18, HEMK1, SIVA1, TMTC3, RAB5B, KRT80, OLFM1, SLC38A1, BEND5, ACTA2, GGT5, SLC25A52, HRNR, OR6C2, SLC4A10, VMO1, TBC1D5, LEMD1, WIPI1, CTSL, TACC2, CHST12,
MANEA, PLS1, ACTL6B, WWOX, ZNF286A, FBXO47, PRRC2A, SYT9, ATAD2, PGPEP1L, PDE4D, SLFN12, KCNK16, RXFP1, ZNF461, ID2, TIE1, HDAC1, CT45A10, TRAJ52, RMND5A, KLHL40, PRSS22, METTL17, ZDHHC24,
ITGB8, SLC7A6OS, SLC52A2, IL22RA1, ZNF718, C16orf78, PRPF39, SPG21, IGHA1, NRK, MAP3K11, C1QTNF3-AMACR, ZKSCAN2, SRXN1, ZNF143, CISD1, PHACTR3, RMDN3, DNAH3, UTS2R, MTHFD1, MRPL30, ARPC4, KBTBD7, IRAG1,
SUMO3, STK11, MKNK2, SPIDR, UCK2, KCTD1, ARL4A, LRRTM1, RFC1, IGDCC3, FBRS, KRT27, ANPEP, TMEM72, ZC2HC1A, APEH, FAXC, MRM2, IGLV8-61, IGLL5, CWC25, MME, ZNF852, KRTAP20-2, C21orf91,
CRTC1, DEXI, MAEL, OVOL3, MT1B, RGL4, CARD8, KANSL2, TRPM2, TCTN3, FAM237B, RTP3, GTF2A2, ZNF782, TMEM131, ROR1, SPRED3, NEU3, FOLR2, MGLL, UNC45B, HMGCS1, ZSWIM9, NPTX1, FABP5,
TANK, CNN2, MPZ, COMTD1, SOD2, OR8S1, FAM9B, ZCRB1, ARHGEF40, TMEM82, SCCPDH, DBNL, FGFR1, RRP1B, SOX21, ANKRD13C, BFAR, ADNP, GP1BA, NR1I3, MFSD1, ZFAND5, ZEB1, CLEC1A, TMED8,
DCST1, FAM8A1, KIF22, AP3B2, ANKFY1, SSTR5, PABPN1L, ABAT, DNAI4, PKIA, SLC25A39, SYF2, FUS, MFSD2A, THRA, ZRSR2, OLFM3, CCDC178, HPCAL4, IMMP2L, HSPD1, RPS3, PLEKHG5, GOLGA4, TLNRD1,
COX8A, OVGP1, MPC2, ELOVL6, OR5K4, CYP4F8, SMC1A, PGPEP1, QKI, CHD6, NHSL1, CSHL1, NTAN1, TRBV5-3, IPPK, POLR2G, PTPN23, RLN3, BEND7, DNAH10, RNF20, SNX6, THOC3, PNO1, GTF2F2,
STK24, SLC4A2, GALNT15, SBSPON, PRSS53, HACL1, GK2, CHIT1, LRRC17, KCNA6, TPST1, MRPL49, MRPS17, SMPD4, THOC7, SSU72, PNPLA4, RALGAPA1, ZCWPW2, NOP10, TRHR, MORC2, TEAD1, TRBV7-2, C2orf76,
TRAF4, ZNF579, COLGALT2, EMCN, PRR14, RPUSD2, EPOP, NTMT2, SSBP3, UNC50, ARX, GSTM2, TNRC6C, BBS9, TADA1, NEURL1, TSPYL2, EIF2B5, IFNA1, WASF1, RPS6KA4, MPDZ, PHAX, OPN3, CDC14A,
TMEM225, CCDC69, FKBP3, MAPK4, LITAF, KPNA4, CX3CR1, TTC9C, UBE2G1, DCD, GPR85, TSSK3, BTG2, PQBP1, TMEM221, PAQR6, RANBP9, MXD1, GORASP1, EML5, NHLRC4, DISP3, TRBC1, PAK5, MED17,
ARL5B, CCBE1, ZNF215, PSPC1, ATP6V1C1, DZIP1L, KCTD13, TBX3, CLCC1, PGBD5, KLHL11, ARFGAP3, DIP2B, OSBP2, SCN8A, SURF6, KRTAP10-11, FCF1, ORC4, NPM3, HS2ST1, LUC7L2, WFDC9, GIPC1, CLEC2A,
DIAPH3, NYNRIN, OLA1, CEP70, CCR8, NOD2, GSTO2, TBCCD1, NAPRT, LY6G6E, XKR5, SPG7, ZFP2, PWP1, CD300LD, TRDV3, CEACAM6, DNAJA3, TMEM161A, APP, HMBOX1, ENPP5, SMCO1, HSD17B3, METTL3,
MT-ND3, MIGA2, CIROP, ZSCAN2, MRGPRX1, SCAF11, SPZ1, GPT, SEPTIN12, FASTKD2, ELMOD3, WSCD1, C12orf56, PDE4C, SDHAF1, VANGL2, MSH3, WDR83OS, PSMA4, ZNF791, HS6ST3, TRBV18, KCNS3, ERBB4, BHMT2,
ARHGAP9, ALX4, ANKRD46, TAOK2, SGPP1, PTPRF, MS4A1, H4C7, LOC440313, RPL38, CD160, LRGUK, MYO5C, MAGEA10, GRIK4, ADK, KIAA1210, NCAPH2, NEURL2, CHAF1A, DCP1A, SEPTIN3, HFM1, PDGFRB, HECTD1,
GATA4, MLEC, CD300LF, CIDEC, SLFN13, ACTC1, ACIN1, ACSBG1, LMNTD1, TCAP, BTN2A2, ZNF670-ZNF695, AQP6, MLLT1, TRBV10-3, SHMT2, SEH1L, SPATA6L, NFATC2, PYCR2, RCC1, CARD17P, KIAA2013, CASP5, SNX15,
TWF1, DLK1, BLNK, RBPJL, C1orf21, SLC7A10, KPNA3, GIPR, C16orf46, POGLUT1, CD163L1, MEX3A, TBL2, PPM1N, KRTAP21-3, AKAP4, ZC3H15, HERC5, GLRA3, ADGRV1, SLC35D3, COL2A1, DNAAF3, C10orf71, TFB1M,
RFC2, NUDT1, TBC1D16, C18orf21, IL17REL, TRAPPC9, AP2A1, CFDP1, ZNF395, KRT33B, HNRNPL, MYBPC3, FLT1, SLFN12L, TEX44, C19orf33, KCTD18, TENT5B, CADPS2, TKTL2, NRBF2, DDX11, RASGRP3, IL20RA, TRMT1,
ICAM4, ANKRD53, SERPINA1, CA11, TRBJ2-7, CDK2, UQCC4, ATP11C, OLIG3, TIAL1, NVL, CPT1A, RAB44, PRDX1, MMD2, UGT1A5, ABI2, PRKDC, RSPH9, CPSF6, HPS6, H2BC21, KRTAP10-2, SATL1, KDM4B,
DCUN1D1, RPLP2, NXF1, LHFPL6, CCR3, SPRY4, SPOCK3, CP, CTDSPL2, RASGEF1A, RNF220, CILP2, IGLV2-18, ASH1L, OR51B4, MAP2, HCLS1, SNX24, NT5C, SRP19, GRIPAP1, KLHDC9, MDN1, SENP3, APLP2,
MFSD11, MTUS2, SCOC, CAPN12, LSM14B, KRTAP19-5, CHRDL1, HPS5, SPRYD7, ZMYND10, PCDHA2, IFIT1B, C10orf143, GUCY1A2, TAAR6, LRSAM1, MSR1, YPEL3, ALDH16A1, TIGD2, KANK2, ZNF423, RC3H2, SYT6, SLC7A9,
RPP25L, LRRC4, NLRP6, ISCU, SLC6A6, RAP1GAP, SSR4, AFAP1L1, TPM4, CIMIP5, OXGR1, SEMA3C, CLRN3, UQCRFS1, RNF144A, UBE2QL1, TLR3, CCL5, GP6, TEP1, EFS, MYOC, SOX17, MDS2, CDC50A,
TTC1, SLC17A9, ZNF554, TAF5, GALNT1, RMC1, PEX7, SPSB4, GTPBP2, ATG12, MST1, CYP2E1, CEP57, SLC13A5, CDADC1, RNASE1, ALG8, RBP1, ZNF302, KCTD17, ZNF24, MRPS9, ASMTL, TREX2, HIGD1C,
IFRD1, ACSS3, TMEM14C, SLC45A1, SMARCAL1, ZNF223, ZNF526, CERS1, NUMA1, UQCC6, VOPP1, ARHGAP18, GSK3A, MPRIP, SERPINB6, NQO1, ZNF32, MAGEC1, AAMDC, RFNG, TEKT5, ZNF746, SLC44A1, MYH7, IPO9,
LRRC2, IGLJ5, MCOLN1, AKT2, DOCK11, GIGYF2, P2RY6, TTC17, IFT46, LGR6, FAM117A, ZBTB8A, APLP1, EHF, TENT2, PHKA1, CARHSP1, POR, FANCE, ZNF780A, SMS, SULF1, PAPLN, UNCX, S100A2,
CDKN1A, MARCO, GNAL, PLD2, ZNF275, PCNX2, RPL5, CFAP300, HTR5A, WNT2, PSG4, HMOX2, BCL2L10, CRYZ, ZNF597, LCE1B, ZNF292, SURF4, SOCS5, NEMP1, STMND1, VAC14, LZTR1, CHST11, GIMAP5,
DNAJC25-GNG10, SHTN1, TCEAL5, CLEC4A, PIM3, ZNF335, GAPDH, HHAT, SEC23B, CSMD2, ADAMTS12, MTMR14, TRAJ5, CFAP77, CERS2, EFNA5, CLDN1, TRDMT1, RIMS3, TRAPPC6A, PUSL1, BRD7, MCM2, MAB21L1, TMEM38A,
LRRC15, ZGRF1, BSG, C6, RNASEK, ANKRD29, OR3A3, OLFML2B, INPPL1, PRRC1, FBXL3, EMC3, DTWD1, SELENOH, MIS12, SRPK2, IARS2, ABCB7, RNF146, TMPRSS11D, LARS1, RABEP1, EDC4, SUPT20H, LRRC24,
KIAA1586, ZFP28, CDC73, PLAC8L1, CUEDC2, SLC45A3, ZNF677, PDK3, NEUROD2, MLNR, CFP, ORC3, ZNF229, GRHPR, TEX52, PRRT1B, PSIP1, NIN, DCUN1D3, LYSMD3, PTPRS, IFT172, CSF2, YJU2B, KRT34,
BORCS8, MALL, HOXB4, MYO9A, TRPC1, ESPL1, EML4, FAM86C1P, PTPRCAP, NCOA7, DIS3L2, MBNL3, SIPA1L3, SEMA4F, TRIM4, MT-ND6, RNF181, ZNF189, FOSL2, NHERF2, P4HA3, COA8, DUSP12, STRA6, SLC6A1,
MYH9, XXYLT1, PLA2G4A, SNN, KDELR3, STAC, NPIPB8, CDK10, IGHA2, CLEC17A, HOGA1, C5orf34, ZNF467, DCUN1D2, NUS1, IQGAP3, CNRIP1, IGHG1, ADIPOQ, MEGF6, ALOX5AP, FNIP2, ZNF750, TUBG2, FBRSL1,
RBM18, CFAP58, RAB36, GPR151, PROCR, HCK, PJA1, PAX9, PPP1CC, SCAND3, RBM24, BRD2, ARHGEF3, HGD, EN2, STBD1, MRPS12, CACNA1D, DCAF4, ALDH1B1, HIP1R, NSUN3, BNIP1, SLC18B1, PEG10,
KAZN, DNER, WDR5, VPS29, PPFIA2, TMPRSS11F, MS4A14, UBE3B, MEAF6, EXOSC3, RRP12, CSE1L, MVB12B, MROH6, ZBTB22, FAM133B, CYTH1, SLC35B2, MESP1, CCT4, GDF7, CLEC2D, TCEAL1, OPRK1, KLK3,
RP1L1, HPRT1, RAP1A, FDPS, PKP3, PSORS1C1, DCK, FAM174A, LMX1A, MCOLN2, RPS2, JRK, CHIC1, PTCH1, ABCA1, KSR2, DSCC1, PHKB, DPP3, COG4, UBA5, VPS35L, PXK, ZNF865, FBXO21,
NEDD9, PGBD1, SUN1, RHBDF2, APH1B, BATF3, CYP24A1, STXBP4, CCDC92, HNF4A, GLIPR2, SEMA3E, PSMC6, SRP14, TMEM102, SNX25, FGFBP2, CYB5R2, B3GALT6, EEF2, NUP153, SH3RF3, THBS3, CEP128, MAP3K19,
KISS1, SCN11A, TFPT, PIP, XYLB, ZDHHC4, LDAF1, SH2D5, CHRNA3, MMP1, LPGAT1, PIPOX, PCLO, SPNS1, LXN, NR1H4, ZNF3, RPS6KA2, NUDT9, STX5, ZBED4, ECRG4, PLCD3, RBMS2, FBN3,
ADCY8, CCDC102A, BOD1L1, ENAH, HOXA11, TSPAN11, B3GALT5, TDRKH, MAP1B, FTL, TRUB1, ZFHX2, ELP1, SIGLEC8, HIF3A, RPLP0, RBAK-RBAKDN, FRMPD4, ABHD6, CATSPERB, ZC3H12C, FBXO3, ZNF316, PAIP2B, TMSB15A,
C19orf85, UGT3A1, KIAA1549, LYPLAL1, TEX28, HK2, ZNF445, CHCHD2, SNAPC2, ENPP3, CD320, SEL1L, FGF17, FAM111A, ALDH5A1, SLC34A2, FZD2, EIF4EBP3, DEFB1, ZIM2, ARHGAP22, NFE2L3, MRPL20, CAMK2B, RHOU,
EIF4A2, EPRS1, HEATR1, LINC02961, TXLNA, STYX, ZBED1, CRAMP1, TRIQK, ARVCF, MOGAT2, BCKDK, UNC80, INA, TRAV8-7, BLOC1S5, ZNF581, PAXBP1, NOP56, IFNG, NKD1, DEAF1, USP47, HSD11B1L, SNAPC4,
EEF1A1, HIGD2A, ULBP2, MT-ND4, CDKN1B, LENG8, NCAPG, STK32A, PGCKA1, ZYX, CYP1B1, LARP1, CLEC3A, MCC, PDE1C, PPIG, TNRC6A, ATP5MJ, ST6GALNAC2, PPIL2, NCR3, CENPL, RGS12, SUFU, MOV10,
OR6B3, AGMO, CCL19, MED7, LAMTOR3, CKS2, ATP6V0E1, HUS1, ITPRID2, NAA50, PPM1B, GDF5, CAPG, WFDC2, NBPF19, TRAPPC5, SMYD3, XIAP, SPINT2, CFAP68, MSH5, LRRC30, OR5C1, EMILIN3, SSX3,
GMEB2, SMIM35, HNRNPC, NAA10, PANK1, BRPF3, ZNF217, ACTBL2, TMT1B, SYT12, OR14C36, CCL3, KCNC2, FXYD3, EXOC4, LRRN4CL, SPATS1, KLHL21, SLC14A1, PRKCH, NDUFA8, SMCP, CYSLTR1, CDKL4, RNASE6,
POU6F2, COL20A1, MUS81, WDR44, LRRC36, CKLF, TNIP3, S1PR4, FASTKD5, MT2A, MCM10, MUC7, DNAJB8, NIP7, MT-ND4L, ELL2, RGS18, POP4, MAPKAPK2, RAD21L1, COL9A2, PCDHA7, P3R3URF-PIK3R3, DECR1, TPGS2,
IL18BP, CDYL, IGSF22, PPP1R7, PSMC4, CXXC4, SPHKAP, FBXL22, VEZF1, RADX, CRCP, ZNF484, CLUH, IARS1, ZNF280A, SPAG4, RNF138, ADAM10, FATE1, TBC1D1, ARF1, NFAM1, SLC22A7, DVL1, ZNF462,
RB1CC1, LRRC9, PAQR9, H2AC1, UBAP1L, WFDC8, FZD4, EIF3J, XKR8, ZNF2, ORC5, ECSCR, OSTN, FSD1, TMEM11, TST, SPTY2D1, CEP97, GMPPB, ACYP2, HYPK, HAPSTR1, IER3IP1, CLEC4G, PRSS16,
PMP22, NFIA, KIF2C, DIAPH1, ALDH3A2, AFP, ZBTB48, TM4SF5, PDE4B, IDS, TMED9, RPUSD4, SCLY, RPRM, MACO1, PDE2A, ADCYAP1, RNF187, VDR, CEP43, TTC16, SORCS2, PELI1, PEX3, APOLD1,
C11orf68, U2AF1L4, TTPA, ABL1, POLR1C, VWA1, FAM181A, MAPKAP1, KIF3B, PWWP3A, KLK1, KPNA2, PPP1R9A, MAMDC4, ID4, PROX1, NDUFB2, CCNI2, CRISP2, TEX56P, SLC24A3, EIF3L, CIDEA, GNPDA2, MSH4,
RAN, CYP3A5, FPGS, DNAI7, AP3B1, MAGEH1, CR1, CDC45, VDAC3, GPR12, ASTE1, EPHA7, TXNDC12, MTG1, FIS1, PCTP, RNASEK-C17orf49, UNC79, ORAI2, EPHX2, HTATIP2, CKS1B, PDE8B, CDC20, FBXO31,
ITPRID1, TMEM177, AMMECR1, KIAA1191, ZNF550, TRO, FLT4, MAP6, PIGBOS1, SPIN2A, CTSS, PLK2, IRAK3, IGHJ1, TRAV18, GSPT1, NECTIN1, DHX33, SLC18A1, TMEM132E, OTX1, TAF1B, FAM110C, LIN37, WDPCP,
GBF1, TRAP1, SYNC, UGP2, ATP10B, HSH2D, BOLA1, PPARGC1B, SUSD5, PLAAT4, PROZ, YIF1B, NCAPD3, OBP2A, PDCD10, LMF1, SELENOM, CDC42SE2, RPL7L1, GPR35, ADGRF1, SLC9A3, WBP2, FBXO22, SNCG,
FOXD3, STK32B, MAPRE2, ZRANB2, CTXN3, MYO15A, DBNDD1, TSR2, RAB3B, NSD1, FBXL9P, INPP5D, NME5, PTX4, OXSR1, BCAT1, ANXA1, PLEKHG2, DNAJB9, PHF11, GABPA, DECR2, SRRM1, LRRN4, SEC14L2,
APOBEC3A, ATE1, IL6, GZMH, EBF4, SHFL, YME1L1, HS3ST3B1, TTC13, FANCD2, CLDN24, ANKRD42, FBXO48, KLHDC1, PSMC3IP, CNNM4, HMX1, C1QTNF2, BLOC1S6, ZC3HC1, CDK9, SIX4, CENPX, NGLY1, BEAN1,
DMC1, LDLRAP1, TRAF2, ZNF358, ERICH6B, NUDCD3, TIMM17B, COLQ, FAM78A, HOXB13, ANKRD13C-DT, DNAJC1, FLRT2, CERS6, OR52N2, PCDH18, CAPS2, RBBP8, NUP50, HLA-A, BMPR2, CXCL14, MTX1, TIPARP, THBS1,
THEMIS2, TTC21A, FNDC8, HORMAD2, ESM1, HSD17B12, RSPRY1, VHL, TSLIG2, CRB2, PPP2R5D, MICALL1, ZNF607, VARS1, TGFBI, APOBEC3B, GABRA1, FMR1, SPDEF, SCYL2, ZFP42, PAN2, ZNF613, CENPW, TOP6BL,
HLA-DRB5, IL1R1, PTPRO, TMEM18, PPDPFL, TENT4B, PCDH15, WFDC1, LCE4A, CCDC85B, ATN1, PNPLA5, MINAR2, HOPX, ERP44, DNAJC13, CMPK2, CCNY, GOLGA6L9, TRIM7, CHST15, LRP8, BCAS1, TTC27, RPP38,
SPATS2, NMNAT3, CCDC174, RP2, SORCS1, RAB13, TMEM238L, KEAP1, BAHCC1, IMP3, MRPL48, IFI30, CEBPA, NAT14, NTRK3, HAUS2, TRAV12-1, MNAT1, EXOC3L4, AKR1D1, GH1, C22orf15, CD72, TLE2, HGSNAT,
PRPSAP2, SELENOK, ELAPOR1, C1QL2, TMEM121, NME1, CSTF2, MDGA1, CHAF1B, CXCL13, CLEC4C, UNC5D, BICDL1, FLCN, RASSF2, FSBP, NXNL1, NPLOC4, SLFN14, STARD6, OARD1, TFF2, FBXO10, FAM120B, LMTK1,
TRPA1, HOXB3, CCDC81, NUP107, GJB2, PSEN2, TOMM5, ADH1B, CCDC141, CACNA1S, ARFGEF1, RAB8B, NHLRC1, ZNF23, RBL2, TAMALIN, MT-CO2, ZNF496, MFSD8, POU4F2, FYB2, METTL2A, RPGR, EIF2B4, MRTFB,
PPP1R15A, CEP76, STPG1, ZDHHC12, SLC22A12, EIF3C, XPNPEP1, ALDH4A1, EPHA6, ERMARD, CBLL2, HLA-G, BEST3, GABPB2, MRC2, H6PD, NSA2, ASPNAT, LGALS8, FCMR, TOX, ZNF354B, NUB1, LUM, TMEM50B,
GLUD2, GLO1, CISD2, NXPH2, ADAM9, ZNF76, NFYA, KCNG3, MTR, IFT54, SOX10, DUSP22, HLA-DRB1, TSTD2, IKZF3, TDRD12, IREB2, PCMTD1, GHRH, TRGV8, ADRA2B, LNP1, DHRS1, ACSF3, HAUS1,
WASHC5, TFAP4, SPRYD3, TIPE3, FHIP2B, ELF2, GPR52, CENPP, CEMP1, NAA80, CDC37L1, SLC5A1, OLIG2, LIG3, PAAF1, UHRF2, DHRS13, KIAA0930, SHISA5, TRPC5, TMEM120A, RAB1A, NUDCD1, RMI2, HDDC3,
RMDN1, ZCCHC10, MFAP3L, CATSPER1, DNAJC30, ARMC5, VAMP1, TMEM215, TLCD2, C17orf100, RIOK1, EFCAB14, KIFC2, PSCA, PROKR2, LRRN3, CLDN15, IL17RC, OR6Y1, HESX1, EMP2, TRIP13, KCTD21, SPIN4, BCAS2,
DCTN4, ITIH5, CD79A, UBL3, ARHGDIB, AUTS2, GYPC, ITGAX, TMEM240, FANCD2OS, RIOX2, ROS1, RPN2, SBNO2, LINC03042, LRRC55, LSM3, RAB32, SF3B2, ADO, CBY2, SGPL1, GTF2H4, PPP4R3A, FGB,
TFAM, ADGRB3, FIMP1, PATL1, CHAT, LEPROT, UXS1, BCL2L15, FLI1, FBLN5, SPSB1, UBA3, USP53, PTGES2, DRG1, TRAPPC3L, FAM149A, PRSS36, POLR3E, HLA-DPB1, MIER3, DUS4L, RAB30, KLHL2, CEP170B,
CYP11B2, DTX1, RRS1, OSR2, TAFAZZIN, ZFHX3, NAGK, ALLC, MYL6B, ATF7IP, RXRB, KIF17, KLHL26, FZD7, C1QA, LMO7, DYRK4, TSPAN14, KBTBD3, TBX21, MTCH2, BCKDHB, MOCOS, PSMD3, POLL,
TH, TNFSF10, RGS6, ZC3H10, RCOR2, BCL9L, PCDH20, SLC4A11, NATD1, DIPK1A, U2SURP, CIRBP, CCNB1, DRD1, DLGAP3, XRCC3, ZNF501, PRRT4, CD163, CFAP73, FAM168A, UTY, LYVE1, SCAMP2, DYNC1I1,
FAM131A, EFNA2, GDF2, DHRS12, FAN1, KCNJ5-AS1, CSTB, YBEY, SLC10A1, ZNF334, NIBAN3, RGS16, ANKHD1-EIF4EBP3, EPPIN, ELFN1, LTAP1, ERCC4, SLC25A44, LRPPRC, EGF, NACAD, DENND5A, RAB5C, CCDC62, SPACA1,
COQ6, PVRIG, ECSIT, FN1, FIGNL1, PLA2G15, CELSR2, THBS4, HSPA4L, S100Z, GOLT1B, SH3GL3, DPH7, RNF17, PHF6, ARL6IP4, NAP1L2, EME1, CDS2, SHF, KLC4, POU5F1, NPHP3, LRRC1, LYRM2,
GRIK5, PDZRN3, DTNA, SEMA4B, PIGU, BNC1, ASCL5, NFS1, HSD17B4, MED27, ESYT1, CDS1, FOXRED2, ACAN, TYW1, GCNT1, HSPE1-MOB4, MPZL1, LRAT, SOX15, TLR4, SPMIP8, YJEFN3, DDX19A, ITPK1,
RPUSD3, YWHAB, FAM131B, NUMB, PSMB1, POLE, GLP2R, SH3BP2, PPM1A, TFCP2, SYNDIG1L, CTXN1, SP7, SLC39A3, VPS51, TRAV9-2, THAP1, EPB42, C1GALT1, H2BC12, SMURF2, RHOBTB2, SGK2, MAF1, BAG5,
LTC4S, BMP2, NOM1, NUBPL, MBOAT2, MARVELD3, NDUFS6, TFPI2, MKRN4P, ZFP1, MT-CO3, RNASE10, SMN1, ERH, BPIFB4, INTS13, VAMP8, RHEX, LRRC28, PCIF1, DOLPP1, KIFC1, CASP9, ZNF8, CSF2RB,
SLC25A13, SH3KBP1, LCAT, HNRNPAB, IFNGR2, HOXC4, SYP, TDRD6, MMP24OS, CDK16, HARS1, PSG2, TYW1B, IL17F, CTSZ, MAGOH, KRT36, PANK2, ANKRD20A1, SLC25A3, CDC42EP2, LRRC73, TMEM175, SSB, KRR1,
TADA2B, RPS14, AEBP1, ALS2, DUSP28, FASLG, POLR3GL, NRN1, PWP2, DMRTA1, LRRC59, ARHGAP24, NME4, QRSL1, MYO6, MFRP, FAM234A, TATDN2, PIGO, TRBV7-7, MUC5AC, MAP3K3, CD244, TMEM265, LRRC25,
PTTG1IP, TMEM269, COPS2, FAT1, IGLV3-19, TRPV1, GPR150, KRT32, FOXG1, SAC3D1, RNF166, NQO2, IGFBP6, JARID2, PTBP2, SYCP1, CRTAC1, PCNT, C1orf115, GPN2, HES2, PDZD7, TMEM89, YIPF2, SLITRK6,
SNRNP48, TMEM213, PERP, EXD1, TFIP11, HSPA14, GALNT3, ZFPM1, CYTH4, RDX, ABHD10, TNR, ID3, SMIM19, IGF2, VDAC1, NPFF, OMP, CCHCR1, SPMIP11, MYO1E, SRR, METTL16, ADGRG1, AOAH,
ANO3, RGS9BP, GMPR2, CNTN4, H1-2, TRAJ29, NBEAL1, FAM120A, CREB3L3, CDK20, GPCPD1, TRIM6, INPP5A, HSP90AA1, TMEM170A, DUS1L, FAM187A, WDR93, TAT, SACS, UBE2F-SCLY, ARL2-SNX15, LRRFIP1, MYD88, TRIM29,
MED29, JUNB, ZNF778, CSAD, LIMD1, SMIM30, TOMM20, BEX4, RAB14, RAB34, PLEKHA8, SPATA16, POLR2A, ZNF614, TRIM62, PDE1B, LAMP2, PAM, LSM4, MMS22L, PJA2, KCTD16, ACAD10, SNX29, TRMT5,
GYG2, RPL3, POLH, QSOX2, VPS25, CYB561A3, EIF3B, MT-ND5, BNIP5, DPH1, VLDLR, ERI1, RALGPS1, TRBV5-6, CEBPE, PSMG4, MPP7, ADAMTS15, TRIM63, JMJD8, PRSS46P, LRPAP1, MED16, MYPOP, CAB39L,
B3GAT3, RNF139, ZNF827, GABRB3, ABCF2, ATP7A, PDYN, MARVELD1, TDRD3, TUBA1A, IRF3, YLPM1, ADAMDEC1, UQCRQ, INHBB, NEUROD4, MYADM, CEP19, API5, ZSCAN1, KLHL36, RRN3, HNRNPA3, NDUFV1, ADGRE2,
DCAF12L1, EOLA2, LCN12, PEX6, HABP4, ZNF343, RPL31, ZNF625, APEX2, TRIM14, OXCT1, KRIT1, TNFRSF10B, B3GNT2, ZNF781, RHOB, PALS2, TAS2R4, MAGEA1, LOC102724560, FXR2, PHRF1, HAGH, LRG1, MAPK13,
NLRP7, NT5C3B, GABRP, ZNF528, GCSAML, LIN28A, MED12, CEP162, GOLGA2, NINJ2, MICOS10, MEOX1, ACOX1, M1AP, SMPDL3B, H2AC25, SPEG, LRIG3, GFRA2, GTF2H1, PCBD1, ZXDA, SMIM43, PRPF3, PTPMT1,
GFRA3, ZNF324B, POU3F2, KRCC1, LMBRD2, RPS6KA6, CNDP2, CPXM2, SSH2, SLC27A5, DEFA4, USP4, MT1M, C5orf67, SPINDOC, THSD7B, BOLL, VNN2, MCUR1, SPRR2A, SCUBE3, MX2, IQCM, RARB, ETV4,
ZFAND3, SGO1, PTGIS, PRSS56, MTERF3, OR5AN1, EDA2R, ZSCAN4, MYT1, MCM3, LAYN, MTFR1L, PPA1, UBE2K, SPDL1, EVC2, AMER2, STING1, PASD1, OR4D6, FER, SLC6A11, TRIM21, STIM2, TMEM128,
THAP11, JPH2, GPBP1, RPL39, KIF6, CT62, TBC1D28, PTPRD, MAP4K4, TCF4, KIF11, GOLPH3, PLVAP, B3GLCT, FEZ1, GRIK3, RTL5, YWHAZ, RAB33A, NKX2-8, TIFAB, TYW2, UQCR10, RASSF1, BTBD6,
TMEM120B, CARNMT1, TMEM80, RUSC1, PMF1, MOAP1, C3orf18, SNX14, FCN1, C1orf116, UBE3C, NOA1, MMP17, CDRT4, E2F7, SESN2, VWA3A, HLA-E, SPMAP2L, NXPE4, TAF13, TCF7L2, FOXN4, FBN2, C1QTNF9B,
NDUFC1, PGM2, VWA5B2, SIGLECL1, KCNK2, MAK, CHMP1B, HNRNPDL, APLN, TCEAL7, SHANK1, ALPK1, TP53I3, KRTAP10-1, PRCD, TMEM245, AR, MTTP, MMP16, NRIP1, INPP1, MAP1LC3B, FCRL1, GLI2, RFX6,
GNMT, WDR86, IL5, PKP2, CREB3, KIF25, TRAF1, CPA5, PRDM2, CHIC2, HEATR5B, CMPK1, ALDH1L2, PHLDA3, CAMKK1, COX4I1, CFL2, ARMCX5, DCAF12L2, TMEM234, C2CD5, POLA1, FGD1, CCDC163, SPRY1,
ZBED2, PRCP, EARS2, SEC24D, FRS3, ATP5F1EP2, C8orf82, ARMC9, CINP, LPCAT1, BKGD, ZPBP, P3H1, ZMAT2, FAM107B, ELMO2, FAM177A1, VIT, ATP12A, MCAM, ATG5, RBM10, LDB2, PLCB4, BUD23,
SMPD2, ZNF598, ELANE, MCIDAS, SLC35A3, SRSF12, CCNQ, CLEC12A, ELF5, PROM2, FOLR3, DNPEP, USP35, CLPS, LAP3, ENTPD2, GLRX, IFT22, AIMP1, TCF20, CTRL, ZNF843, ZNF79, OR4K1, ARSL,
DRICH1, TSPAN8, SEPTIN6, MATK, DHCR24, LRRC37B, CCDC34, RRP9, ENTPD7, GRM5, POC5, GDI2, DKK3, SERPINF1, LYSMD1, PDF, PIP4P1, GIMAP2, ZFAND4, KCNIP4, DYNLT1, SLC45A4, IRX4, TMEM161B, MT-ND2,
PODXL, SCGB3A1, RPS29, TULP3, CACHD1, AICDA, ZNRF1, CCDC90B, USP2, GTF3C2, ZNF574, AVIL, DEPDC4, GPR15, NHLRC2, KRT6B, TWNK, ANGPTL2, GRB10, ACSM3, PCYOX1L, APOA1, APOC4, PEX19, PRADC1,
TSGA10IP, GBX1, OSGEPL1, GABRG2, SLC7A13, SMIM8, NPHS2, FAM25G, DNAJC24, MAGEE1, TMOD1, TCF24, RAB6D, PLBD2, ERI2, RBM44, POLR2C, ZFR2, GTSF1L, GRIN2D, GLOD4, RCC1L, UBXN1, ARAP2, NDUFS2,
CAMKV, TATDN3, AGBL5, CRHR2, KCND3, DUSP11, GSTA4, NUDCD2, DISP2, VARS2, GALNS, RELL1, PRAC1, SP140L, ADGRA3, PGLYRP4, HOXB2, EPN1, AKAP12, CAST, MED19, OR3A2, CLSTN3, MRPS18A, TRAK1,
EXTL2, SATB1, GAS1, RBFOX2, CENPS, VXN, ZDHHC11B, CIDEB, LTN1, OXSM, ZNF772, NUBP1, CAPN10, PHYKPL, ENKUR, ETFDH, OTUD4, WDFY2, TOM1L2, GATA6, FGF21, SMAP1, KATNAL1, POLD1, EMX1,
BOLA3, EPS8, ANO2, RGS7, WIPF1, RPL26L1, TSGA10, CLPTM1L, TTI1, HERC6, PEG3, DNAH17, RALYL, IGHV3-66, FLOT1, COA6, PLAC1, RHCG, TEKT2, MRPL46, CPN2, PCGF3, NDUFA9, TASOR, KCNK1,
TSNARE1, MYLK4, MARCHF6, GABBR1, CUX2, FNDC10, ADA, ANKRD30A, ZSCAN22, DOCK7, VNN1, TIMCC, PTPN6, ECT2L, SOSTDC1, MRPL21, LRRC10B, UBR3, SIRT7, TPPP, RBMS3, IGKV1-27, UCMA, MRPL47, GPA33,
MAOB, ZNF490, ZNHIT1, FAM151A, TRDJ1, EPB41L4A, OPTN, HP1BP3, MYL12A, BMP4, DNAJB4, ACKR5, NBEA, GIN1, COX6A2, SLC25A42, ADIPOR1, ZNF836, DCBLD1, KCNF1, RTL9, CHRNB4, BDP1, IGFBP3, CNGB1,
SLC49A3, ZNF506, PCDHGA1, PLPPR3, EIF2AK4, IKBIP, GBP1, EGFL8, PRB2, SLC35A4, LPAR2, GIMD1, CLIC2, ZNF181, TXNRD2, FAM161A, TMEM171, OTOR, SPAG1, ANTKMT, DEFB113, CARS2, FOXO6, MTRF1, TUBG1
